# Rho-dependent protein serine/threonine kinase activity

Organism: Caenorhabditis elegans
Source: Gene Ontology annotations
Aspect: molecular function
Evidence codes: IBA biological aspect of ancestor

Rho GTPase-dependent catalysis of the reaction: ATP + a protein = ADP + a phosphoprotein.

Genes annotated directly (1):
- let-502 (Rho-associated protein kinase let-502): enables, IBA

Identifier: GO:0072518
Synonyms: Rho-associated protein kinase activity; ROCK kinase activity
Parent terms: is a protein serine/threonine kinase activity
